Gene set: PMC3174190__F2
Species: Homo sapiens
Database: Harmonizome dataset PFOCR Pathway Figure Associations 2024
Description: Autism-Associated Gene Expression in Peripheral Leucocytes Commonly Observed between Subjects with Autism and Healthy Women Having Autistic Children (Pathway Figure Optical Character Recognition, )
Study: PMC3174190
Link: https://pfocr.wikipathways.org/figures/PMC3174190__F2.html
Set type: pathway
Association: protein-pathway associations extracted from figures in published literature
Measurement: association by literature curation

Genes (12):
- SUB1 (SUB1 regulator of transcription)
- MAGOH (mago homolog, exon junction complex subunit)
- RPL41 (ribosomal protein L41)
- RPL3 (ribosomal protein L3)
- SART3 (spliceosome associated factor 3, U4/U6 recycling protein)
- MAGEA4 (MAGE family member A4)
- KLRC3 (killer cell lectin like receptor C3)
- DGKA (diacylglycerol kinase alpha)
- RPS17 (ribosomal protein S17)
- CNBP (CCHC-type zinc finger nucleic acid binding protein)
- EEF1E1 (eukaryotic translation elongation factor 1 epsilon 1)
- TP53 (tumor protein p53)
